Organism: Mus musculus
Source: Gene Ontology annotations
Aspect: molecular function
Evidence codes: IBA biological aspect of ancestor; IEA electronic annotation; ISO sequence orthology; ISS sequence or structural similarity

Genes annotated directly (3):
- Riox2 (ribosomal oxygenase 2): enables, IEA; ISO
- Riox1 (ribosomal oxygenase 1): enables, IEA; ISS; ISO
- Hif1an (hypoxia-inducible factor 1, alpha subunit inhibitor): enables, ISS; IBA; IEA; ISO

GO term: peptidyl-histidine dioxygenase activity
Catalysis of the reaction: L-histidyl-[protein] + 2-oxoglutarate + O2 = (3S)-3-hydroxy-L-histidyl-[protein] + succinate + CO2.
Identifier: GO:0036139
Synonyms: protein-L-histidine (3S)-3-hydroxylase
Parent terms: is a 2-oxoglutarate-dependent dioxygenase activity; is a catalytic activity, acting on a protein
